GO term: proton export across plasma membrane
Species: Arabidopsis thaliana
Database: Gene Ontology annotations
Description: The directed movement of hydrogen ions (protons) from inside a cell, across the plasma membrane and into the extracellular region.
Identifier: GO:0120029
Synonyms: hydrogen ion export across plasma membrane
Parent terms: is a export across plasma membrane; is a proton transmembrane transport
Aspect: biological process
Evidence codes: IEA electronic annotation

Genes annotated directly: involved in, IEA (11):
HA2, AHA10, HA1, HA3, HA8, HA7, HA6, HA5, HA11, HA4, HA9
